# P00038 JAK STAT signaling pathway

Organism: Mus musculus
Source: miEAA, miRWalk Pathways mature

microRNAs (20):
mmu-miR-466h-5p, mmu-let-7b-5p, mmu-miR-200c-3p, mmu-miR-15a-5p, mmu-miR-106a-5p, mmu-miR-124-3p, mmu-miR-155-5p, mmu-miR-375-3p, mmu-miR-19b-3p, mmu-miR-93-5p, mmu-miR-146a-5p, mmu-miR-21a-5p, mmu-miR-9-5p, mmu-miR-141-3p, mmu-miR-20a-5p, mmu-miR-301a-3p, mmu-miR-106b-5p, mmu-miR-17-5p, mmu-miR-324-3p, mmu-miR-200b-3p
